Organism: Homo sapiens
Source: ChEA3 tissue library, skin
Content: genes co-expressed with the factor in samples of this tissue

Co-expressed genes (300):
SERPINA10, LHFPL5, MPV17L, CTD-2554C21.2, N4BP2L2, RP11-484L7.2, GALR1, PDE6A, SPATA6L, OLA1P3, SLC60A2, NPAP1, TOGARAM2, CLEC7A, ZNF506, TMC2, TCAF2, SMAD2, F2RL3, KCNB1, C4BPB, AP4S1, CCDC30, MCF2L2, CTCFL,
ACSM2A, SLC14A2, PKD1L2, IYD, RNF125, RPS6KA5, CNKSR3, MDM4, EYS, CACNB4, TMEM236, AGO3, NIBAN3, C5AR2, SCART1, SCAND2P, POU5F2, RP11-307A17.2, BAZ2B, USP8, EML6, ZNF382, FRRS1L, SSTR2, SLC2A5,
LCN15, BMS1P1, RP11-169L17.3, DMAC2L, KLRK1, HELB, EFCAB12, ZNF891, ZNF280D, SAG, TIGD1, TMEM213, EFCAB3, ELMO1, CFLAR, ZNF793, MBD5, ACSM2B, LY9, FAM227A, VPS13B, TEX9, ARID1B, FAM47E, ATP10B,
RGPD5, ZC3H12D, PCDHA4, BMS1P2, REL, FBXL20, ZNF844, RP5-1000K24.2, POLR1HASP, KLRD1, ANKRD12, ASPA, CENPC, ZBTB8B, FCAR, TNRC6B, CA5A, HCAR1, ACOT11, TPTE2P2, ZNF471, SLC35E3, ZNF26, PHC3, NKTR,
ABCA9, ATF7IP2, ZNF383, LAIR1, TFPI, SPIB, YAF2, SPN, ALPK1, CATSPERG, MON2, NUGGC, NPFFR1, A1BG, ZNF37BP, RP11-455G16.1, AP3B2, RP11-453N18.1, C12orf76, ZNF431, ZNF37A, HTRA4, SLC52A1, PTCHD1, GOLGA2P5,
CHST12, SHPRH, DDHD1, RP11-153M7.3, C2orf81, PPP5D1P, KIR3DX1, SMG1P1, ATRX, IGSF6, PLEKHD1, ZNF587, LRCH3, CDKL5, SHE, TRIM73, SZT2, FGF13, GTF2IRD2, CARF, BTNL9, NAIP, ZNF774, PTGR2, BRWD1,
ANKRD36, LINC02898, FGD2, AC156455.2, CRACR2A, SMG1, SLC1A6, ZNG1A, MEFV, RP11-646I6.3, ZNF556, SLC11A1, ADAM32, RICTOR, ZBTB25, GCSAML, DACT3, LINC02210, ZNF430, EFHC1, C2orf92, STRC, DAPK2, HLA-L, KIF6,
MORN3, OPRM1, ZNF713, TPH2, ZBTB37, FMO5, CFAP69, DELEC1, INO80D, TCF23, AC008072.1, FBXO24, CARINH, ZNF557, CPN2, CFAP92, ZNF154, DRC8, KMT2C, COL28A1, ZC3H6, CLN5, CCL28, IGFL4, ZNF8,
CYB5R4, TVP23C, SEPTIN14, KCNA7, RP11-44F14.1, FFAR4, GPR155, C8orf34, ESR2, NOPCHAP1, ATAD2B, GPR82, HLA-DQA1, ACBD7, TMEM78, STARD9, CDC20B, L2HGDH, RC3H1, ZNF385C, ZC3H8, SLFN12L, ZNF101, HAVCR2, PYHIN1,
AKAP5, ZNF814, CFAP97D1, TSLIG3C, ABHD18, KLHL6, ADGRE2, EFCAB6, FAM221A, GADL1, SCN3B, CATSPERB, WHAMMP2, AC024560.3, UBN2, UGT1A1, AKAP9, UNC13C, MCOLN2, KLB, ARHGAP28, SLC28A2, CCDC90B, ADH4, HAMP,
RHOH, SCAF11, C12orf60, BBIP1, KIAA2012, PPIP5K2, RYR3, WHAMMP3, RP11-286N22.8, ZNF674, NCMAP, RPAP2, INPP5B, SLAMF6, DLEU1, RP11-153I24.5, ZNF670-ZNF695, PDZD7, ZNF665, ENOSF1, RP11-437B10.1, YWHAQP5, CYP1A2, ITPR2, XRN1,
PCDHGA8, ZNF169, MTO1, LILRA2, MYLK3, DYNAP, BCL2L15, PUS7L, MRPS17P1, ZNF519, RRN3P1, NRDE2, SVOP, AC073065.3, MYCBP2, CTD-2521M24.4, SFT2D2, SHISAL2A, ABHD1, NLRP12, RHEX, CEP43, RP11-226E21.4, SBF2, NFAT5

Transcription factor: ZNF442 (zinc finger protein 442)
